# bone remodeling (GO:0046849)

Organism: Homo sapiens
Source: miEAA, GO Annotations indirect mature

microRNAs (142):
- hsa-miR-326
- hsa-miR-5000-3p
- hsa-miR-6756-3p
- hsa-miR-1197
- hsa-miR-6794-3p
- hsa-miR-25-3p
- hsa-miR-130a-3p
- hsa-miR-6877-5p
- hsa-miR-6845-5p
- hsa-miR-548az-5p
- hsa-miR-15b-5p
- hsa-miR-3622b-5p
- hsa-miR-23a-5p
- hsa-let-7b-5p
- hsa-miR-6838-5p
- hsa-miR-211-3p
- hsa-miR-20a-5p
- hsa-miR-486-3p
- hsa-miR-195-5p
- hsa-miR-520f-5p
- hsa-miR-302c-5p
- hsa-miR-744-5p
- hsa-miR-3605-5p
- hsa-miR-877-3p
- hsa-miR-4270
- hsa-miR-381-3p
- hsa-miR-4274
- hsa-miR-2392
- hsa-miR-124-3p
- hsa-miR-3127-3p
- hsa-miR-4526
- hsa-miR-342-3p
- hsa-miR-128-2-5p
- hsa-miR-548n
- hsa-miR-3124-3p
- hsa-miR-191-5p
- hsa-miR-605-3p
- hsa-miR-3675-5p
- hsa-miR-519e-5p
- hsa-miR-3187-3p
- hsa-miR-4786-3p
- hsa-miR-183-5p
- hsa-miR-9-3p
- hsa-let-7c-5p
- hsa-miR-193b-3p
- hsa-miR-3660
- hsa-miR-1237-3p
- hsa-miR-205-5p
- hsa-miR-3679-5p
- hsa-miR-5695
- hsa-miR-1185-5p
- hsa-miR-335-5p
- hsa-miR-4509
- hsa-miR-1255b-5p
- hsa-miR-1303
- hsa-miR-424-5p
- hsa-miR-6762-5p
- hsa-miR-27b-3p
- hsa-miR-200a-3p
- hsa-miR-181a-5p
- hsa-miR-888-3p
- hsa-miR-6868-3p
- hsa-miR-23a-3p
- hsa-miR-5187-5p
- hsa-miR-4266
- hsa-miR-4639-3p
- hsa-miR-1227-5p
- hsa-miR-648
- hsa-miR-1255a
- hsa-miR-196a-5p
- hsa-miR-375-3p
- hsa-miR-107
- hsa-miR-92a-3p
- hsa-miR-98-5p
- hsa-miR-130b-5p
- hsa-miR-940
- hsa-miR-222-3p
- hsa-miR-520d-3p
- hsa-miR-141-3p
- hsa-miR-588
- hsa-miR-26b-5p
- hsa-miR-548s
- hsa-miR-1286
- hsa-miR-132-3p
- hsa-miR-421
- hsa-miR-1226-3p
- hsa-miR-182-5p
- hsa-miR-302d-5p
- hsa-miR-155-5p
- hsa-miR-4712-3p
- hsa-miR-3133
- hsa-miR-4441
- hsa-miR-519d-5p
- hsa-miR-6862-5p
- hsa-miR-1-3p
- hsa-miR-6507-3p
- hsa-miR-4435
- hsa-miR-4749-3p
- hsa-miR-4253
- hsa-miR-221-3p
- hsa-miR-15a-5p
- hsa-miR-6757-5p
- hsa-miR-636
- hsa-miR-206
- hsa-miR-1182
- hsa-miR-1248
- hsa-miR-186-5p
- hsa-miR-1298-5p
- hsa-miR-6721-5p
- hsa-miR-497-5p
- hsa-miR-29b-3p
- hsa-miR-29b-1-5p
- hsa-miR-10b-3p
- hsa-miR-449b-3p
- hsa-miR-146a-5p
- hsa-miR-302b-5p
- hsa-miR-515-5p
- hsa-miR-543
- hsa-miR-595
- hsa-miR-128-1-5p
- hsa-miR-651-5p
- hsa-miR-8063
- hsa-miR-23b-3p
- hsa-miR-5100
- hsa-miR-1271-5p
- hsa-miR-548t-5p
- hsa-miR-4701-5p
- hsa-miR-16-5p
- hsa-miR-4436a
- hsa-miR-4753-3p
- hsa-miR-210-5p
- hsa-miR-4744
- hsa-miR-181c-5p
- hsa-miR-6888-5p
- hsa-miR-6754-5p
- hsa-miR-17-5p
- hsa-miR-218-5p
- hsa-miR-96-5p
- hsa-miR-3942-3p
- hsa-miR-34a-5p
- hsa-miR-9-5p
- hsa-miR-106a-5p
